Organism: Homo sapiens
Source: Harmonizome dataset GeneRIF Biological Term Annotations
Set type: biological term
Association: gene-biological term associations from literature-supported statements describing functions of genes
Measurement: association by literature curation

Genes (9):
- BMP2 (bone morphogenetic protein 2)
- HSPB1 (heat shock protein family B (small) member 1)
- LHX6 (LIM homeobox 6)
- MEPE (matrix extracellular phosphoglycoprotein)
- MSX1 (msh homeobox 1)
- PITX2 (paired like homeodomain 2)
- PRKAR1A (protein kinase cAMP-dependent type I regulatory subunit alpha)
- PRKAR2A (protein kinase cAMP-dependent type II regulatory subunit alpha)
- WNT5A (Wnt family member 5A)

Gene list: odontogenesis
The process whose specific outcome is the progression of a tooth or teeth over time, from formation to the mature structure(s). A tooth is any hard bony, calcareous, or chitinous organ found in the mouth or pharynx of an animal and used in procuring or masticating food. (Gene Ontology, GO_0042476)
